Set: leukocyte transendothelial migration
Species: Homo sapiens
Database: Harmonizome dataset KEGG Pathways
Link: http://www.genome.jp/kegg/pathway/hsa/hsa04670.html
Set type: pathway
Association: protein-pathway associations from curated pathways
Measurement: association by literature curation

Genes (110):
- ACTN1 (actinin alpha 1)
- ACTN2 (actinin alpha 2)
- ACTN3 (actinin alpha 3)
- ACTN4 (actinin alpha 4)
- AFDN (afadin, adherens junction formation factor)
- ARHGAP5 (Rho GTPase activating protein 5)
- BCAR1 (BCAR1 scaffold protein, Cas family member)
- CD99 (CD99 molecule (Xg blood group))
- CDC42 (cell division cycle 42)
- CDH5 (cadherin 5)
- CLDN1 (claudin 1)
- CLDN10 (claudin 10)
- CLDN11 (claudin 11)
- CLDN14 (claudin 14)
- CLDN15 (claudin 15)
- CLDN16 (claudin 16)
- CLDN17 (claudin 17)
- CLDN18 (claudin 18)
- CLDN19 (claudin 19)
- CLDN2 (claudin 2)
- CLDN20 (claudin 20)
- CLDN22 (claudin 22)
- CLDN23 (claudin 23)
- CLDN3 (claudin 3)
- CLDN4 (claudin 4)
- CLDN5 (claudin 5)
- CLDN6 (claudin 6)
- CLDN7 (claudin 7)
- CLDN8 (claudin 8)
- CLDN9 (claudin 9)
- CTNNA1 (catenin alpha 1)
- CTNNA2 (catenin alpha 2)
- CTNNA3 (catenin alpha 3)
- CTNNB1 (catenin beta 1)
- CTNND1 (catenin delta 1)
- CXCL12 (C-X-C motif chemokine ligand 12)
- CXCR4 (C-X-C motif chemokine receptor 4)
- CYBA (cytochrome b-245 alpha chain)
- CYBB (cytochrome b-245 beta chain)
- ESAM (endothelial cell adhesion molecule)
- EZR (ezrin)
- F11R (F11 receptor)
- GNAI1 (G protein subunit alpha i1)
- GNAI2 (G protein subunit alpha i2)
- GNAI3 (G protein subunit alpha i3)
- ICAM1 (intercellular adhesion molecule 1)
- ITGA4 (integrin subunit alpha 4)
- ITGAL (integrin subunit alpha L)
- ITGAM (integrin subunit alpha M)
- ITGB1 (integrin subunit beta 1)
- ITGB2 (integrin subunit beta 2)
- ITK (IL2 inducible T cell kinase)
- JAM2 (junctional adhesion molecule 2)
- JAM3 (junctional adhesion molecule 3)
- MAPK11 (mitogen-activated protein kinase 11)
- MAPK12 (mitogen-activated protein kinase 12)
- MAPK13 (mitogen-activated protein kinase 13)
- MAPK14 (mitogen-activated protein kinase 14)
- MMP2 (matrix metallopeptidase 2)
- MMP9 (matrix metallopeptidase 9)
- MSN (moesin)
- MYL11 (myosin light chain 11)
- MYL12BP3 (MYL12B pseudogene 3)
- MYL2 (myosin light chain 2)
- MYL5 (myosin light chain 5)
- MYL7 (myosin light chain 7)
- MYL9 (myosin light chain 9)
- NCF1 (neutrophil cytosolic factor 1)
- NCF2 (neutrophil cytosolic factor 2)
- NCF4 (neutrophil cytosolic factor 4)
- NOX1 (NADPH oxidase 1)
- NOX3 (NADPH oxidase 3)
- OCLN (occludin)
- PECAM1 (platelet and endothelial cell adhesion molecule 1)
- PIK3CA (phosphatidylinositol-4,5-bisphosphate 3-kinase catalytic subunit alpha)
- PIK3CB (phosphatidylinositol-4,5-bisphosphate 3-kinase catalytic subunit beta)
- PIK3CD (phosphatidylinositol-4,5-bisphosphate 3-kinase catalytic subunit delta)
- PIK3CG (phosphatidylinositol-4,5-bisphosphate 3-kinase catalytic subunit gamma)
- PIK3R1 (phosphoinositide-3-kinase regulatory subunit 1)
- PIK3R2 (phosphoinositide-3-kinase regulatory subunit 2)
- PIK3R3 (phosphoinositide-3-kinase regulatory subunit 3)
- PIK3R5 (phosphoinositide-3-kinase regulatory subunit 5)
- PLCG1 (phospholipase C gamma 1)
- PLCG2 (phospholipase C gamma 2)
- PRKCA (protein kinase C alpha)
- PRKCG (protein kinase C gamma)
- PTK2 (protein tyrosine kinase 2)
- PTK2B (protein tyrosine kinase 2 beta)
- PTPN11 (protein tyrosine phosphatase non-receptor type 11)
- PXN (paxillin)
- RAC1 (Rac family small GTPase 1)
- RAC2 (Rac family small GTPase 2)
- RAP1A (RAP1A, member of RAS oncogene family)
- RAP1B (RAP1B, member of RAS oncogene family)
- RAPGEF3 (Rap guanine nucleotide exchange factor 3)
- RAPGEF4 (Rap guanine nucleotide exchange factor 4)
- RASSF5 (Ras association domain family member 5)
- RHOA (ras homolog family member A)
- RHOH (ras homolog family member H)
- ROCK1 (Rho associated coiled-coil containing protein kinase 1)
- ROCK2 (Rho associated coiled-coil containing protein kinase 2)
- SIPA1 (signal-induced proliferation-associated 1)
- THY1 (Thy-1 cell surface antigen)
- TXK (TXK tyrosine kinase)
- VASP (vasodilator stimulated phosphoprotein)
- VAV1 (vav guanine nucleotide exchange factor 1)
- VAV2 (vav guanine nucleotide exchange factor 2)
- VAV3 (vav guanine nucleotide exchange factor 3)
- VCAM1 (vascular cell adhesion molecule 1)
- VCL (vinculin)
